# Cancer stem cells, Periosteum

Organism: Deer
Source: singleCellBase
Tissue: Periosteum

Markers, PMID 30673893 (4):
CD90, CD105, CD44, MYC

Papers: Single-cell transcriptome provides novel insights into antler stem cells, a cell type capable of mammalian organ regeneration
